# Nr2f2

Organism: Mus musculus
Source: miEAA, TransmiR Transcription factors precursor

microRNAs (1):
mmu-mir-6236
